Organism: Macaca mulatta
Source: Gene Ontology annotations
Aspect: biological process
Evidence codes: IEA electronic annotation

Genes annotated directly (3):
- ACACA (acetyl-CoA carboxylase alpha): involved in, IEA
- ACACB (acetyl-CoA carboxylase beta): involved in, IEA
- ACLY (ATP citrate lyase): involved in, IEA

GO term: malonyl-CoA biosynthetic process
The chemical reactions and pathways resulting in the formation of malonyl-CoA, the S-malonyl derivative of coenzyme A.
Identifier: GO:2001295
Synonyms: malonyl-CoA anabolism; malonyl-CoA biosynthesis; malonyl-CoA formation; malonyl-CoA synthesis
Parent terms: is a acyl-CoA biosynthetic process; is a malonyl-CoA metabolic process
